# Abnormal CNS Synaptic Transmission MP:0002206

Organism: Mus musculus
Source: Enrichr library MGI Mammalian Phenotype Level 4 2024
Set type: genes associated with a phenotype
Resource: http://www.informatics.jax.org/

Genes (114):
Adcy1, Adcy3, Add2, Adora1, Aff2, Atp1a3, Atp9a, Baiap2, Bdnf, Bsn, Cacna1a, Cacna1c, Cacna2d1, Cacna2d2, Cacnb4, Cacng2, Camk2a, Cd247, Cdh2, Cdh8, Chrm2, Chrm4, Chst10, Clstn1, Creb1,
Cspg5, Cyfip1, Dagla, Dlg2, Dlg4, Dnm1, Doc2b, Drd2, Eif4ebp2, Elfn2, En1, Erc2, Fgf13, Fgf14, Fmr1, Gabrb3, Git1, Gjd2, Glra1, Gpr37, Grid2, Grik2, Grik3, Grik5, Grin2b,
Grin2c, Grk5, Il1rapl1, Iqsec2, Kcna1, Kcnh3, Kcnj6, Kcnn2, Kcnt1, Kctd13, Kidins220, Lepr, Lrfn2, Lrrtm3, Lzts1, Mapk8ip3, Mbnl2, Mir324, Nbea, Nexmif, Nlgn1, Nptn, Pax6, Pclo, Pde4b,
Pip5k1c, Ppfia3, Mbp, Prnp, Pten, Rbfox3, Rem2, Rims1, Rps6ka3, S1pr2, Scn2a, Sez6, Shank1, Shank3, Slc17a6, Slc17a7, Slc6a3, Slc6a5, Slc7a10, Slc8a2, Slc9a9, Snap25, Snap91, Srcin1, Stau2,
Stx1b, Syn2, Syngap1, Syt1, Syt2, Tmem108, Tnc, Trib2, Tspan6, Unc13a, Unc13c, Vamp2, Wasf1, Zdhhc7
